GO term: nucleolar ribonuclease P complex
Species: Aspergillus nidulans FGSC A4
Database: Gene Ontology annotations
Description: A ribonuclease P complex located in the nucleolus of a eukaryotic cell, where it catalyzes the 5' endonucleolytic cleavage of precursor tRNAs to yield mature tRNAs. Eukaryotic nucleolar ribonuclease P complexes generally contain a single RNA molecule that is necessary but not sufficient for catalysis, and several protein molecules.
Identifier: GO:0005655
Synonyms: nucleolar RNase P complex
Parent terms: is a multimeric ribonuclease P complex; is a nuclear protein-containing complex; part of nucleolus
Aspect: cellular component
Evidence codes: IBA biological aspect of ancestor; IEA electronic annotation

Genes annotated directly (4):
- ANIA_06088 (uncharacterized protein): part of, IBA; IEA
- ANIA_02252 (uncharacterized protein): part of, IBA; IEA
- ANIA_04631 (ribonuclease P subunit p20 family protein): part of, IBA; IEA
- ANIA_01486 (ribonuclease P subunit p30 family protein): part of, IBA
